neuronal ceroid lipofuscinosis 8
Xenopus laevis, Alliance of Genome Resources disease annotations

A neuronal ceroid lipofuscinosis that is characterized by a late infantile onset of symptoms (seizures or motor impairment followed by mental regression, myoclonus, speech impairment, loss of vision, and personality disorders) and a mixed combination of 'granular,' 'curvilinear,' and 'fingerprint' profile lipopigment patterns and has material basis in homozygous or compound heterozygous mutation in the CLN8 gene on chromosome 8p23.

Identifier: DOID:0110723
Synonyms: CLN8
Parent terms: is a autosomal recessive disease; is a neuronal ceroid lipofuscinosis
Evidence codes: IEA electronic annotation

Associated genes (2):
- cln8.L (CLN8, transmembrane ER and ERGIC protein L homeolog): implicated via orthology, IEA based on CLN8 (Hsa)
- cln8.S (CLN8, transmembrane ER and ERGIC protein S homeolog): implicated via orthology, IEA based on CLN8 (Hsa)
